Organism: Homo sapiens
Source: Gene Ontology annotations
Aspect: biological process
Evidence codes: IDA direct assay; IEA electronic annotation; ISS sequence or structural similarity

Genes annotated directly (2):
- ABCA1 (ATP binding cassette subfamily A member 1): involved in, IEA; ISS (occurs in macrophage; part of interleukin-1 beta production; has input IL1B) PMID:29937375
- PRF1 (perforin 1): involved in, IDA (part of protein import) PMID:20038786; IDA PMID:24558045; IEA

Genes annotated directly: involved in, IEA (8):
AP4M1, AZGP1, BLOC1S3, HPSE, MCL1, SEC61G, TIMM22, TMED10

Complexes and other annotated entities (2):
- TIM23 mitochondrial inner membrane pre-sequence translocase complex, TIM17B variant: involved in, IEA
- TIM23 mitochondrial inner membrane pre-sequence translocase complex, TIM17A variant: involved in, IEA

Further genes annotated to more specific terms (60):
TRAM1, SSR4, TOMM22, SEC61B, DNAJC15, HSPA4, SSR2, DNLZ, USP9X, ZFAND2B, SSR1, HSPA5, PEX39, DNAJC19, PEX26, SRP54, TRAM1L1, PAM16, ROMO1, HSP90AA1, TRIM37, PEX14, TOMM7, PEX16, SEC62,
SEC61A1, PEX1, TRAM2, HSPA9, SAMM50, LONP2, SRP14, PEX5L, RTN2, GRPEL1, PEX2, GRPEL2, TIMM23, TIMM21, PEX12, SEC63, TIMM50, C2CD5, PEX5, TOMM34, PEX10, PEX13, TOMM20L, TOMM40L, TIMM23B,
PEX6, PEX7, TIMM44, SSR3, TIMM17A, TOMM70, TOMM20, TOMM40, TIMM17B, SEC61A2

GO term: protein transmembrane transport
The process in which a protein is transported across a membrane.
Identifier: GO:0071806
Synonyms: protein membrane transport
Parent terms: is a protein transport; is a transmembrane transport
Child terms with annotated genes: intracellular protein transmembrane transport (61)
